Organism: Danio rerio
Source: Alliance of Genome Resources disease annotations
Evidence codes: IEA electronic annotation; TAS traceable author statement

Associated genes (8):
- hps1 (HPS1 biogenesis of lysosomal organelles complex 3 subunit 1): implicated via orthology, IEA based on HPS1 (Hsa)
- dct (dopachrome tautomerase): implicated via orthology, IEA based on DCT (Hsa), tyr-6 (Cel) | implicated, TAS PMID:33100333
- slc45a2 (solute carrier family 45 member 2): implicated via orthology, IEA based on Slc45a2 (Mmu)
- tyrp1b (tyrosinase-related protein 1b): implicated via orthology, IEA based on TYRP1 (Hsa), tyr-6 (Cel)
- nsfb (N-ethylmaleimide-sensitive factor b): implicated, TAS (au13) PMID:26618645; TAS (au18) PMID:26618645
- oca2: implicated via orthology, IEA based on OCA2 (Hsa), Oca2 (Mmu)
- tyr (tyrosinase): implicated, TAS (ck112a) PMID:27802373 | implicated via orthology, IEA based on TYR (Hsa), Tyr (Mmu), Tyr (Rno)
- tyrp1a (tyrosinase-related protein 1a): implicated via orthology, IEA based on TYRP1 (Hsa)

Further genes annotated to more specific terms (36):
ap3b1a, ap3b1b, ap3d1, bloc1s1, bloc1s2, bloc1s3, bloc1s4, bloc1s5, bloc1s6, ccl35.1, ccl35.2, ccz1, cxcr4a, cxcr4b, dtnbp1a, dtnbp1b, fad, hps3, hps4, hps5, kxd1, lrmda, lyst, mc1r, mitfa,
mitfb, rab27a, rab38a, rab38b, rabggta, slc24a5, slc7a11, snapin, vps33a, wdfy3, wdfy4

Disease: oculocutaneous albinism
A syndrome characterized by abnormal pigmentation of the skin, hair and eyes.
Identifier: DOID:0050632
Synonyms: tyrosinase-negative albinism; tyrosinase-positive albinism; yellow mutant albinism
Parent terms: is a autosomal recessive disease; is a syndrome; is a Albinism
Child terms with annotated genes: Tietz syndrome (2); Nonsyndromic Oculocutaneous Albinism (8); Syndromic Oculocutaneous Albinism (32)
